GO term: protein kinase A regulatory subunit binding
Species: Drosophila melanogaster
Database: Gene Ontology annotations
Description: Binding to one or both of the regulatory subunits of protein kinase A.
Identifier: GO:0034237
Synonyms: PKA regulatory subunit binding
Parent terms: is a protein kinase A binding
Aspect: molecular function
Evidence codes: IBA biological aspect of ancestor; IPI physical interaction; ISS sequence or structural similarity

Genes annotated directly (5):
- Akap200 (A kinase anchor protein 200): enables, IPI with Pka-R2 PMID:10480936; IPI with Pka-R2 PMID:10480937
- CG8252 (uncharacterized protein): enables, IBA
- gukh (GUK-holder): enables, IBA
- Pka-C2 (Protein kinase, cAMP-dependent, catalytic subunit 2): enables, ISS
- SCAR (SCAR): enables, IBA
